Organism: Homo sapiens
Source: Enrichr library Rare Diseases AutoRIF ARCHS4 Predictions
Set type: genes associated with a disease
Resource: https://amp.pharm.mssm.edu/geneshot/

Genes (200):
SYNPO2L, CPT1B, KLHL38, UBR3, XIRP1, HSPB2-C11orf52, TNNI1, PRSS44P, CASQ1, HJV, ABLIM1, AC013461.1, ANKRD1, C10orf71, KIF13A, XIRP2, FITM1, HSPB6, KIF1C, PEBP4, HSPB8, APOBEC2, FHL2, TNNI3, TNNI3K,
FXYD1, FILIP1, NMRK2, TMOD1, RP11-415I12.2, ATP2A2, COX7A1, MYBPC3, DCAF6, MYH7B, TRIM54, PDLIM3, SAMD4A, NEBL, GOT1, HSPB3, TMEM38A, LRRC2, PGAM2, DHRS7C, TECRL, POPDC1, PGM5, NDUFS1, ACTN2,
ZBTB47, NPY6RP, FHL1, PPP1R3A, ADPRHL1, SMPX, HRC, LDHD, SNTA1, LMOD2, LIMS2, TXLNB, MYOZ2, OPTN, LAMA2, ITGA7, PDE4DIP, SH3BGR, CASQ2, CKM, PTP4A3, SORBS2, TRDN, MAP4, PACSIN3,
LRRC39, ALPK2, PKP2, SLC8A1, CCDC141, ASB15, ASB10, ACO2, SVIL, CAVIN4, CORIN, SPEG, MYLK3, SGCG, MYL3, PPP1R3C, S100A1, CH17-472G23.4, RPL7P3, CFL2, SGCA, HSPB7, TCAP, ASB11, SEMA6C,
CRIP2, MYH7, DES, OBSCN, TTN, AKAP6, PYGM, ADCY5, ASB2, ART3, FBXO40, MYO18A, CAP2, NRAP, TOM1L2, MFN2, JPH2, PPP1R12B, MYL2, RYR2, SCN5A, KCNIP2, MLIP, TRIM63, TNNC1,
ADSS1, RBM24, MYOCD, SLC25A4, NNT, SRL, CSRP3, PLN, CSDC2, FABP3, HHATL, MYOM3, PRKAA2, SYNM, SMYD1, SH3RF2, SORBS1, SPHKAP, SYNPO, MYL4, GPD1L, ANKRD2, CACNA1C, SLC41A1, MB,
COQ8A, KLHL41, KLHL31, TNNT2, MYO18B, SMTNL2, RPL3L, PALM2AKAP2, CAND2, OGDH, STYXL2, NKX2-5, CKMT2, UNC45B, MYOM1, RCAN2, COX6A2, LRRC14B, FHOD3, PRSS42P, RRAD, SMCO1, MYPN, ALPK3, RHOQ,
NEXN, MYZAP, PDLIM5, WI2-1896O14.1, PERM1, SLC4A3, PFKM, SHISA4, DUSP3, CLIC5, POPDC2, LDB3, MYL7, CORO6, ENO3, CTNNA3, MYH6, PLCL1, MYOM2, CMYA5, TACC2, USP13, PLPP7, FYCO1, DMD

Set: Ventricular fibrillation idiopathic
